# ZMYM2 (zinc finger MYM-type containing 2)

Organism: Homo sapiens
Source: TFLink, small- and large-scale evidence

Targets (117):
ADPRHL1, ADRM1, AHCY, AIP, AP2A2, ARGLU1, BASP1, BCAR1, BRAP, BRWD1, C1QTNF6, C8G, CALM1, CALM2, CALM3, CASTOR1, CDC25B, CDH3, CDYL, CENPN, CHMP6, CMC2, CREBBP, CSRP1, DAP,
DAP3, DCUN1D2, DDHD2, DOT1L, EEF1D, EIF4G3, ERCC4, FAF2, FBXW5, GABARAPL1, GALNT10, GAMT, GDF15, GET4, HAUS8, HIBADH, ICMT, JAK2, LFNG, LRRC27, MAF1, MARK2, MCC, MIDN, MINDY1,
MLLT1, MPST, MTA2, MYO9B, NATD1, NCAM2, NEMF, NLRP1, NLRX1, NR6A1, OGA, PBX1, PCGF3, PDE4A, PDE4C, PFAS, PIK3R2, POLR1G, PPIA, PPIB, PPIC, PPP1R13L, PPP1R14B, PPP4C, PPP5D1P,
PRDX2, PRUNE1, RAC1, RAC3, RBFOX2, RCOR2, RFX1, RHEB, RIC1, RNF19A, RPF2, RPL28, RPL6, RPS14, RPS6, SAE1, SAMD15, SERINC2, SHARPIN, SKI, SLC9D1, SMARCD2, SMU1, STEAP1B, STK35,
TBC1D31, TCTN3, TDRD7, TGIF1, TIAM1, TIGD5, TJP3, TMED8, TPM4, TST, TTLL1, VEPH1, WDR76, WRNIP1, YY1AP1, ZC3H4, ZNHIT2
